Disease: urofacial syndrome
Species: Rattus norvegicus
Database: Rat Genome Database disease ontology annotations
Description: A syndrome that is characterized by inverted facial expressions in association with a severe and early-onset form of dysfunctional urinary voiding.
Identifier: DOID:0050816
Synonyms: hydronephrosis-inverted smile; hydronephrosis with peculiar facial expression; Inverted smile and occult neuropathic bladder; inverted smile-neurogenic bladder; Ochoa syndrome; partial facial palsy with urinary abnormalities
Parent terms: is a autosomal recessive disease; is a urinary system disease; is a syndrome; is a Facies
Child terms with annotated genes: Urofacial Syndrome 2 (1); Urofacial Syndrome 1 (1)
Evidence codes: ISO sequence orthology; ISS sequence or structural similarity

Genes annotated directly (2):
- Hpse2 (heparanase 2 (inactive)): ISO from ClinVar PMID:16199547; ISO from CTD PMID:20560209; ISS from MouseDO
- Lrig2 (leucine-rich repeats and immunoglobulin-like domains 2): ISO from CTD
